Organism: Homo sapiens
Source: Harmonizome dataset GeneSigDB Published Gene Signatures
Set type: PubMedID
Association: gene-PubMedID associations by PubMedID of publication reporting gene signature
Measurement: association by data aggregation

Genes (20):
MEIS1, CORO1A, CRIP2, IFNGR2, IL17RB, NOTCH1, GFI1, DNAJC6, HMGA1, HOXA7, SNX5, ZFP36, HRAS, NF1, CAPG, PIM1, RUNX1, TSPOAP1, CCND2, HMGCR

Gene list: 16423987-SuppTable3h
Study: PMID:16423987
Link: http://genesigdb.org/genesigdb/signaturedetail.jsp?signatureId=16423987-SuppTable3h
